# negative regulation of mitotic DNA replication initiation

Organism: Candidozyma auris
Source: Gene Ontology annotations
Aspect: biological process
Evidence codes: IEA electronic annotation

Any process that stops, prevents or reduces the frequency, rate or extent of DNA replication initiation involved in mitotic DNA replication.

Genes annotated directly (2):
- B9J08_002497: acts upstream of or within, IEA
- B9J08_001764: acts upstream of or within, IEA

Identifier: GO:1903467
Synonyms: down regulation of DNA replication initiation involved in mitotic cell cycle DNA replication; down regulation of DNA replication initiation involved in mitotic DNA replication; down-regulation of DNA replication initiation involved in mitotic cell cycle DNA replication; down-regulation of DNA replication initiation involved in mitotic DNA replication; downregulation of DNA replication initiation involved in mitotic cell cycle DNA replication; downregulation of DNA replication initiation involved in mitotic DNA replication
Parent terms: is a negative regulation of DNA-templated DNA replication initiation; is a negative regulation of mitotic cell cycle DNA replication; is a regulation of mitotic DNA replication initiation
Regulates: negatively regulates mitotic DNA replication initiation
